Brucella ovis ATCC 25840: curated Gene Ontology annotations
Source: UniProt-GOA
Evidence codes: EXP inferred from experiment; ISS sequence or structural similarity

glycerol kinase activity (molecular function, GO:0004370)
- glpK (Glycerol kinase): enables, ISS

cell outer membrane (cellular component, GO:0009279)
- virB7 (Type IV secretion system outer membrane lipoprotein VirB7): located in, ISS
- virB10 (Type IV secretion system protein VirB10): located in, ISS

plasma membrane (cellular component, GO:0005886)
- virB10: located in, ISS

glycerol metabolic process (biological process, GO:0006071)
- glpK: involved in, ISS

symbiont-mediated perturbation of host transcription (biological process, GO:0052026)
- omp25 (25 kDa outer-membrane immunogenic protein): involved in, EXP PMID:29387067
